increased cardiomyocyte apoptosis
Mus musculus, Mouse Genome Informatics, Mammalian Phenotype annotations of single-gene genotypes

increase in the number of cardiac muscle cells undergoing programmed cell death

Identifier: MP:0003222
Synonyms: elevated cardiac muscle cell apoptosis; elevated cardiomyocyte apoptosis; increased cardiac muscle cell apoptosis
Parent terms: is a abnormal cardiomyocyte apoptosis; is a increased apoptosis
Child terms with annotated genes: increased fetal cardiomyocyte apoptosis (4); increased myocardial fiber apoptosis (1)

Genes whose perturbation gives this phenotype (40):
- Aifm1 (apoptosis-inducing factor, mitochondrion-associated 1): Aifm1<Hq>/Aifm1<Hq> PMID:15933268; Aifm1<Hq>/Y PMID:15933268
- Ivns1abp (influenza virus NS1A binding protein): Ivns1abp<tm1Htno>/Ivns1abp<tm1Htno> PMID:15485691
- Tcap (titin-cap): Tcap<tm1Rnk>/Tcap<tm1Rnk> PMID:21799151
- Actc1 (actin, alpha, cardiac muscle 1): Actc1<tm1Jll>/Actc1<tm1Jll> PMID:14605248
- Sos1 (SOS Ras/Rac guanine nucleotide exchange factor 1): Sos1<tm1.2Rak>/Sos1<+> PMID:21041952
- Sod2 (superoxide dismutase 2, mitochondrial): Sod2<tm1.1Kskk>/Sod2<+> PMID:15890620; Sod2<tm1(tetO-Sod2)Evbo>/Sod2<tm1(tetO-Sod2)Evbo> PMID:19293248; Sod2<tm1(tetO-Sod2)Evbo>/Sod2<+> PMID:19293248
- Slc8a1 (solute carrier family 8 (sodium/calcium exchanger), member 1): Slc8a1<tm1Yin>/Slc8a1<tm1Yin> PMID:10967099
- Xirp2 (xin actin-binding repeat containing 2): Xirp2<tm1Jl>/Xirp2<tm1Jl> PMID:20360251
- Trim54 (tripartite motif-containing 54): Trim54<tm1Eno>/Trim54<tm1Eno> PMID:17360532
- Rap1gds1 (RAP1, GTP-GDP dissociation stimulator 1): Rap1gds1<tm1Ytk>/Rap1gds1<tm1Ytk> PMID:10793158
- Mir214 (microRNA 214): Mir214<tm1.1Eno>/Mir214<tm1.1Eno> PMID:22426211
- Terc (telomerase RNA component): Terc<tm1Rdp>/Terc<tm1Rdp> PMID:12505991
- Bag3 (BCL2-associated athanogene 3): Bag3<Gt(OST16086)Lex>/Bag3<Gt(OST16086)Lex> PMID:16936253
- Hmox1 (heme oxygenase 1): Hmox1<tm1Mlee>/Hmox1<tm1Mlee> PMID:10207174
- Stat1 (signal transducer and activator of transcription 1): Stat1<tm1Rds>/Stat1<tm1Rds> PMID:12223448
- Ywhaq (tyrosine 3-monooxygenase/tryptophan 5-monooxygenase activation protein theta): Ywhaq<Gt(RRR746)Byg>/Ywhaq<+> PMID:17145769
- Creg1 (cellular repressor of E1A-stimulated genes 1): Creg1<tm1Yal>/Creg1<+> PMID:27840305
- Casp3 (caspase 3): Casp3<tm1Flv>/Casp3<tm1Flv> PMID:22949508
- Fgf2 (fibroblast growth factor 2): Fgf2<tm1Doe>/Fgf2<tm1Doe> PMID:17150229; Fgf2<tm2Doe>/Fgf2<tm2Doe> PMID:17150229
- Rasa1 (RAS p21 protein activator 1): Rasa1<tm1Wid>/Rasa1<tm1Wid> PMID:22949508
- Calcrl (calcitonin receptor-like): Calcrl<tm1Kmca>/Calcrl<tm1Kmca> PMID:16537897
- Map3k1 (mitogen-activated protein kinase kinase kinase 1): Map3k1<tm1Glj>/Map3k1<tm1Glj> PMID:12122119
- Sirt7 (sirtuin 7): Sirt7<tm1Evbo>/Sirt7<tm1Evbo> PMID:18239138
- Ppp3r1 (protein phosphatase 3, regulatory subunit B, alpha isoform (calcineurin B, type I)): Ppp3r1<tm1.1Jhon>/Ppp3r1<tm1.1Jhon> PMID:32882262
- Adm (adrenomedullin): Adm<tm1Unc>/Adm<tm1Unc> PMID:16537897
- Cirbil (cardiac injury related BCLAF1-inhibiting lncRNA): Cirbil<em1Cya>/Cirbil<em1Cya> PMID:33483496
- Dsg2 (desmoglein 2): Dsg2<tm1d(EUCOMM)Wtsi>/Dsg2<tm1d(EUCOMM)Wtsi> PMID:27170944
- Inpp5f (inositol polyphosphate-5-phosphatase F): Inpp5f<Gt(XL571)Byg>/Inpp5f<Gt(XL571)Byg> PMID:19875726
- Mapk8 (mitogen-activated protein kinase 8): Mapk8<tm1Flv>/Mapk8<tm1Flv> PMID:16579967
- Casp8 (caspase 8): Casp8<tm1Syon>/Casp8<tm1Syon> PMID:12404118
- Nol3 (nucleolar protein 3 (apoptosis repressor with CARD domain)): Nol3<tm1Rvh>/Nol3<tm1Rvh> PMID:16505176
- Chd7 (chromodomain helicase DNA binding protein 7): Chd7<tm2a(EUCOMM)Wtsi>/Chd7<tm2a(EUCOMM)Wtsi> PMID:24293546
- Uvrag (UV radiation resistance associated gene): Uvrag<Tn(pb-Act-RFP)1.100107015-HRAZhu>/Uvrag<Tn(pb-Act-RFP)1.100107015-HRAZhu> PMID:24081163
- Cxadr (coxsackie virus and adenovirus receptor): Cxadr<tm1Rwf>/Cxadr<tm1Rwf> PMID:15864812
- Myh6 (myosin, heavy polypeptide 6, cardiac muscle, alpha): Myh6<tm2Jse>/Myh6<tm2Jse> PMID:24829265; Myh6<tm3.1Jse>/Myh6<tm3.1Jse> PMID:24829265
- Calr (calreticulin): Calr<tm1Star>/Calr<tm1Star> PMID:10739657
- Myh10 (myosin, heavy polypeptide 10, non-muscle): Myh10<tm2Rsad>/Myh10<tm2Rsad> PMID:29084269
- Ube4b (ubiquitination factor E4B): Ube4b<tm1Kei>/Ube4b<tm1Kei> PMID:16314518
- Hdac2 (histone deacetylase 2): Hdac2<tm1.2Eno>/Hdac2<tm1.2Eno> PMID:17639084
- Mapk1 (mitogen-activated protein kinase 1): Mapk1<tm1Melo>/Mapk1<+> PMID:15096454

Further genes annotated to more specific terms (5):
- Nos3 (nitric oxide synthase 3, endothelial cell)
- Atpaf1 (ATP synthase mitochondrial F1 complex assembly factor 1)
- Ppp2r5c (protein phosphatase 2, regulatory subunit B', gamma)
- Hexim1 (hexamethylene bis-acetamide inducible 1)
- Sptbn1 (spectrin beta, non-erythrocytic 1)
